Set: ACUTE LYMPHOBLASTIC LEUKEMIA
Species: Homo sapiens
Database: Enrichr library Jensen DISEASES Experimental 2025
Set type: genes associated with a disease
Resource: http://diseases.jensenlab.org/

Genes (42):
SLC7A8, PSMB5, SPAG6, ORMDL3, ABHD12B, IKZF1, CDKN2B, FIGNL1, GSDMA, PSMB11, OR5M9, OR8K3, RNF212B, MTAP, ZPBP2, ACIN1, OR8U1, PYGL, ARID5B, LRRC3C, OR5M3, PIP4K2A, OR8K1, TRIM9, CEBPE,
CDKN2A, PSMD3, OR5M8, TAF3, C14orf119, DDC, RTKN2, TPRG1, GRB10, IKZF3, DNAH11, OR8J1, SP4, TP63, CDH24, GSDMB, GATA3
